Gene list: cell surface receptor signaling pathway involved in heart development
Species: Homo sapiens
Database: Harmonizome dataset GO Biological Process Annotations
Description: Any series of molecular signals initiated by the binding of a receptor on the surface of a cell to a physiological ligand, which contributes to the progression of the heart over time. (Gene Ontology, GO_0061311)
Link: http://amigo.geneontology.org/amigo/term/GO:0061311
Set type: biological process
Association: gene-biological process associations from curated gene annotations
Measurement: association by literature curation

Genes (19):
HEY2, HEY1, NOTCH1, SNAI1, WNT8A, NOTCH2, MSX1, LRP6, VANGL2, WNT3A, BMP2, JAG1, WNT5A, CTNNB1, MSX2, BMP4, GALNT11, DLL4, RBPJ
